intronic
Homo sapiens, Harmonizome dataset GeneRIF Biological Term Annotations

Set type: biological term
Association: gene-biological term associations from literature-supported statements describing functions of genes
Measurement: association by literature curation

Genes (362):
A2M, ABCA1, ABCA3, ABCB1, ABCC8, ABCD1, ABL1, ACE, ACTN4, ADAM12, ADH4, ADIPOQ, AGPAT2, ALDH5A1, APC, ARSG, AS3MT, ASL, ATM, ATP2A2, ATRX, ATXN3, BAX, BBS2, BCKDHA,
BCL11A, BCO1, BCR, BRCA1, BRCA2, CACNA1A, CALCA, CAPN3, CASP9, CD2, CDC73, CDKN1A, CDKN2A, CDKN2B, CEBPA, CFAP251, CFHR4, CFHR5, CFTR, CHD7, CHM, CHRNA3, CHRNA5, CNN1, CNTLN,
CNTNAP4, COG7, COL4A5, COLQ, COMMD1, COMT, CREB3L2, CSF1R, CSF2, CSF2RA, CSTF2, CSTF3, CTCF, CTCFL, CUX1, CYB5R3, CYBB, CYP17A1, CYP19A1, CYP21A2, CYP27A1, CYP2C8, CYP2C9, CYP2F1, CYP2J2,
CYP46A1, CYP4V2, DAPK1, DCDC2, DCK, DCLRE1C, DDC, DHCR24, DKC1, DMD, DMRT1, DPYD, DRD2, DROSHA, DUSP8, ECE1, EGFL7, EGR1, EN2, EPB41, ERG, ESR1, EXT1, EZH2, F2,
F2R, F8, F9, FAH, FAS, FCGRT, FDXR, FER, FERMT1, FGF10, FHIT, FLT1, FOXA2, FOXF1, FRMD4B, FSHR, FXN, G6PD, GABPA, GABRG1, GABRG2, GAN, GATA2, GATA4, GCKR,
GFAP, GH1, GHR, GIT1, GLA, GLI3, GNB1, GPR50, GPX3, GRK5, GSDMB, GSTP1, H2AB2, HADH, HAS1, HBB, HIF1A, HMBS, HMOX1, HNRNPA1, HNRNPK, HNRNPL, HOTAIR, HPS1, HSD11B1,
HSP90AA1, HSPA1B, HSPA8, HSPG2, HTR2A, ICAM1, IDE, IFNG, IGF2, IGF2R, IGFBP2, IL10, IL2, IL23R, IL27, IL3RA, IL6, IRF6, ITGA2B, JDP2, KCNN3, KCNQ1, KITLG, KLK2, KLK3,
KMT2A, KRT18, KRT8, LAMP2, LDLR, LHCGR, LMTK3, LPL, LSM1, MAGT1, MAPT, MAST2, MBNL1, MBTPS2, MDM2, MEIS1, MEN1, MEOX1, MEST, MET, MFGE8, MGAT5, MIR106B, MIR126, MIR139,
MIR211, MIR25, MIR335, MLH1, MMUT, MPZ, MSH2, MTHFS, MTM1, MTRR, MYC, MYH7, NAIP, NDUFS7, NF1, NF2, NFATC1, NFIB, NFKB1, NFKBIB, NGF, NGFR, NKX2-1, NOP56, NOS3,
NOTCH4, NR0B1, NR3C1, NR3C2, NRF1, NRG1, NTS, OFD1, OPA1, OPCML, OPRM1, OTOS, P2RX7, P2RY1, P2RY12, PAX1, PCBP2, PCCA, PDGFRA, PEAR1, PHLDB2, PKHD1, PMM2, POLD3, PON1,
PPARA, PPARG, PRKAA2, PRKAB2, PRLR, PROC, PRSS1, PSCA, PTEN, PTPRO, PYCARD, RB1, RBFOX2, RECQL4, RELA, RELN, REST, RET, RGS2, RHCE, RHD, RNASEL, RP2, RPS6KA5, RTEL1,
RUNX1, RUNX1T1, RUNX3, SALL4, SCN1A, SCN5A, SCNN1G, SDCCAG8, SDHB, SDHD, SEMG1, SF1, SFTPA1, SGCE, SH2D1A, SH3PXD2A, SHROOM2, SKIC2, SLC11A2, SLC12A1, SLC12A3, SLC1A2, SLC22A12, SLC22A4, SLC22A5,
SLC45A3, SLC6A4, SLC8A1, SNCA, SOD1, SOD2, SP1, SP4, SPINK1, SRD5A2, SRF, SRRM4, SRSF1, SRSF4, SRY, STAT3, STXBP5L, SYK, SYP, TAGAP, TCF4, TCF7, TCF7L2, TEAD1, TENM4,
TERC, TERT, TFAP2A, TH, THADA, THRB, TIMM8A, TLR3, TLR4, TLR9, TMPRSS2, TNFAIP3, TNFSF13B, TP53, TP73, TPO, TTR, TXNRD1, U2AF1, U2AF2, UBC, UGT1A, UGT1A4, UGT2B15, UNC13D,
USH2A, VEGFA, VHL, VWF, WRAP53, WRN, XRCC1, XRCC3, YAP1, YY1, ZAP70, ZEB1
